MP_DEHYDRATION
Mus musculus, MSigDB 2026.2.Mm, Mammalian Phenotype Ontology

excessive water loss from the body or from an organ or bodily part

Exact source: MP:0001429

Members (81):
Bsnd Tgm1 Neurod1 Cacna2d2 Atcay Bmal1 Krt1 Prss8 Hap1 Glis3 Fermt1 Chrng Htr2c Fkbp8 Itgb4 Fcgr2b Kcne1 Pdx1 Spink5 E2f5 Mex3a Lrrc7 Aloxe3 Fan1 Cers3
Abca12 Scd2 Tpp1 Pkp1 Casp14 Map1b Nr4a2 Zfp750 Gfus Atp6v0a4 Arx E2f4 Diaph1 Cldn7 Npr3 Cldn1 Neurog3 Pcca Trp63 Slc4a1 Cdkn2c Kcnj2 Snrpn Kl Egfr
Tgfb3 Igf2bp1 Itga3 Epb42 Sall3 St14 Aprt Nr3c2 Aqp1 Spink1 Avp Klf4 Dgat2 Pou2f2 Aqp2 Kcnj10 Ins2 Gba1 Opa3 Zfp423 B4galt1 Msi1 Ren1 Gad1 Flnb
Alox12b Kcnj1 Gabbr1 Mmut Slc6a9 Casr
